Organism: Homo sapiens
Source: miEAA, miRTarBase mature

microRNAs (82):
hsa-miR-3617-5p, hsa-miR-26a-5p, hsa-miR-6832-5p, hsa-miR-106a-5p, hsa-miR-4302, hsa-miR-106b-5p, hsa-miR-3924, hsa-miR-26b-5p, hsa-miR-519d-3p, hsa-miR-485-3p, hsa-miR-411-5p, hsa-miR-342-3p, hsa-miR-520d-3p, hsa-miR-302e, hsa-miR-302b-3p, hsa-miR-222-3p, hsa-miR-6787-3p, hsa-miR-16-5p, hsa-miR-221-3p, hsa-miR-539-3p, hsa-miR-1304-3p, hsa-miR-30e-3p, hsa-miR-5688, hsa-miR-20a-5p, hsa-miR-187-5p,
hsa-miR-5004-5p, hsa-miR-20b-5p, hsa-miR-372-3p, hsa-miR-181b-5p, hsa-miR-548t-5p, hsa-miR-497-3p, hsa-miR-5697, hsa-miR-302c-3p, hsa-miR-567, hsa-miR-7-1-3p, hsa-miR-30d-3p, hsa-miR-144-3p, hsa-miR-297, hsa-miR-495-3p, hsa-miR-93-5p, hsa-miR-17-5p, hsa-miR-17-3p, hsa-miR-520c-3p, hsa-miR-582-5p, hsa-miR-5584-3p, hsa-miR-7-2-3p, hsa-miR-6733-3p, hsa-miR-193b-3p, hsa-miR-1281, hsa-miR-548az-5p,
hsa-miR-802, hsa-miR-4257, hsa-miR-641, hsa-miR-6715a-3p, hsa-miR-101-3p, hsa-miR-326, hsa-miR-4276, hsa-miR-548v, hsa-miR-520a-3p, hsa-miR-3658, hsa-let-7g-3p, hsa-miR-3925-5p, hsa-miR-139-5p, hsa-miR-3123, hsa-miR-6736-3p, hsa-miR-92a-3p, hsa-miR-526b-3p, hsa-miR-373-3p, hsa-miR-4465, hsa-miR-302d-3p, hsa-miR-1203, hsa-miR-30a-3p, hsa-miR-4485-5p, hsa-miR-520b-3p, hsa-miR-2116-5p,
hsa-let-7a-2-3p, hsa-miR-6847-5p, hsa-miR-1297, hsa-miR-6890-3p, hsa-miR-520e-3p, hsa-miR-100-5p, hsa-miR-302a-3p

microRNA set: KPNA2
